Organism: Homo sapiens
Source: TFLink, small- and large-scale evidence

Targets (337):
ACADL, ADARB1, ADORA1, ADRA2A, AFF3, AFP, AGBL5, AGPAT2, AGPAT3, AIG1, AK7, AKAP6, AKAP8L, ALG5, ALX4, AMZ1, ANGPT1, ANKRD20A3P, ANO7, AP3B1, ARFGAP3, ARHGAP15, ARHGAP26, ARHGAP32, ARHGDIA,
ARHGDIG, ARHGEF1, ARID5B, ARRDC2, ASAP2, ASPHD1, ASXL1, ATM, ATP1B1, B3GNT7, BATF3, BNIP2, BORA, C1orf174, C1QTNF12, C9, CACNA2D1, CBX4, CCDC117, CCDC178, CCDC92, CCNE1, CCSAP, CD274, CD63,
CD8A, CDC50B, CECR2, CEP170B, CERS4, CFAP410, CFAP46, CIMIP2C, CKB, CKS1B, CLN6, CLSTN1, CLYBL, CNNM2, CNPY1, CNR1, COBLL1, COL20A1, COL26A1, COL8A2, COL9A3, CPTP, CREB5, CREM, CROCC,
CRTC2, CRYAA, CTIF, CTSC, DAB2, DACH1, DENND1A, DGLUCY, DHX40, DNAAF6, DNAI3, DNM3, DPP7, DST, DTWD1, DUSP23, DUSP4, DYNC1I2, E2F7, EEF1A2, EFNA5, ELOVL6, EML5, EMX1, ENAH,
ENDOV, EPB41L1, EPHA4, ESRRA, ETV1, EXOSC8, EYA1, EZH1, F7, FAM227B, FGF19, FGFR1, FLRT3, FMNL1, FOXA3, FOXL1, FOXO3, FOXP2, GATA6, GBX2, GCH1, GGH, GIT1, GLUL, GOLGB1,
GPNMB, GRM7, H3-3A, HES2, HES3, HHAT, HHIP, HLF, HNRNPA3, HOXA4, HOXC12, HSPA12A, HSPD1, HSPE1, HSPE1-MOB4, HTR3B, IGF2, ING1, INTS11, IRX3, ITGA2B, JAM2, KCNMB4, KCNQ2, KCTD21,
KITLG, KLF11, KMT2D, LAMA3, LARS1, LFNG, LGR5, LIMS1, LMO7, LOC102724652, LRMDA, LRRC4, LSP1, LTBP3, MAP2, MARCHF10, MBD6, MDM2, METRN, METTL15, MLLT3, MN1, MPP3, MPP7, MTTP,
MTX1, MXI1, MYC, NEDD4, NEUROG3, NFIB, NFXL1, NKAIN2, NKAIN4, NOL4L, NOTUM, NPAT, NPIPB4, NRBP2, NRXN2, NTNG2, NUDT16, NUDT4, NUDT4B, OGFOD3, OGFR, OLA1, OLFM2, OSBP, OTUB1,
OTX1, PAG1, PAN3, PCBP3, PCDH1, PCDH7, PCGF3, PCOLCE, PFKFB3, PGAP6, PHACTR3, PKHD1L1, PLIN5, PLXNB1, POLRMT, PPL, PPM1N, PRDM15, PRKAG2, PRSS56, PSEN2, PTCH1, PTGER2, PTHLH, PTPN9,
PWWP3A, RAB2A, RAB37, RAB3C, RAB3IL1, RALB, RAN, RASA4, RASGRP3, RBP4, RCN1, RFX3, RFX7, RGL2, RHOQ, RHPN1, RIC8A, RIIAD1, RNF39, ROBO2, ROCK1, RPH3AL, RRBP1, RTN2, RUNDC3A,
RUNX1T1, SALL4, SAMD11, SATB1, SAXO6, SEC62, SELENON, SEMA3C, SEMA3E, SEMA4C, SERHL2, SERINC2, SEZ6L2, SH3PXD2A, SHB, SKAP1, SLC12A9, SLC1A3, SLC24A4, SLITRK3, SMARCD3, SNX12, SOCS3, SOX18, SRCIN1,
SRRM3, SSH2, ST6GALNAC6, ST7, STAT5B, SULF1, SULT2B1, SYMPK, TASOR, TBC1D16, TBC1D5, TBL1XR1, TCEA2, TCF4, TCF7L1, TCF7L2, TCP11L2, TEX9, THAP1, THBS3, THSD4, THSD7A, TIMM44, TLE4, TMEFF2,
TMEM181, TMEM218, TMEM260, TMEM45B, TMEM91, TMOD1, TMTC2, TNXB, TPM1, TRIM2, TRMT10A, TRPS1, TSPAN12, TSPAN33, TSPO, TUT4, TXNL4A, UBL4A, ULBP2, UNC13D, USP17L24, USP35, USP53, VPS13B, WDR74,
WEE1, WNT10A, WNT4, ZBED4, ZBTB35, ZBTB46, ZCCHC7, ZNF385D, ZNF395, ZNF469, ZNF516, ZNF664

Transcription factor: SS18/SSX1 fusion
